# cullin-RING ubiquitin ligase complex

Organism: Homo sapiens
Source: Harmonizome dataset GO Cellular Component Annotations 2023
Set type: cellular component
Association: gene-cellular component associations from curated gene annotations
Measurement: association by literature curation

Any ubiquitin ligase complex in which the catalytic core consists of a member of the cullin family and a RING domain protein; the core is associated with one or more additional proteins that confer substrate specificity. (Gene Ontology, GO_0031461)

Genes (175):
CDC20, FBXO2, ANKRD9, DCAF17, RNF7, PRAMEF6, FBXO44, FBXL12, FEM1A, KCTD5, PEF1, ZYG11A, ANAPC7, SPOP, FEM1B, KEAP1, FBXO39, FBXL20, KLHL25, CUL4A, FBXO15, ELOB, FBXL15, RBX1, KLHL41,
DCAF5, DMAC2, PRKN, LZTR1, DCAF8L2, DCAF16, DDB1, SPSB1, FBXL2, KLHDC1, SKP1, ENC1, FBXL3, FBXW5, DCAF15, FBXO32, DDA1, ZSWIM4, FBXL18, CKS1B, PRAME, ANAPC11, CUL5, SPSB4, KCTD13,
CKS2, KLHDC10, FBXL17, FBXO6, FBXO42, KLHL7, TMEM183A, FBXW11, KCTD10, FBXO17, FBXL6, ANAPC15, KLHL12, KLHL42, CDC23, CUL1, ZSWIM8, ANAPC5, CDC27, ERCC8, KLHL21, TRPC4AP, ANAPC16, KCTD17, ZSWIM6,
CUL3, ANAPC2, GLMN, KLHL40, DCAF4L2, DET1, FBXW4, ANAPC13, FBXL19, ASB4, FBXO31, KLHL24, DCAF12, PRAMEF9, SPSB3, DCAF12L2, PDCD6, FBXL5, TNFSF13B, DCAF7, FBXO25, FBXW7, DCAF13, CUL4B, APPBP2,
DCAF1, FBXO27, AMBRA1, PCMTD1, FBXL9P, FBXO3, DCAF4, UBE2C, DCAF11, AMN1, CDC16, FBXL8, TMEM183BP, FBXO38, KLHDC2, FBH1, FBXL16, CUL7, FBXO7, FEM1C, FZR1, KBTBD6, CDC26, FBXL21P, DAW1,
KLHL3, KLHL22, CDC20B, KLHL20, ZER1, FBXW8, SPOPL, FBXO4, BUB1B, NCCRP1, KLHL9, SKP2, FBXL13, USP47, FBXL4, KCTD2, KLHL8, CUL2, DCAF4L1, COMMD1, ANAPC10, DCAF10, DCAF12L1, FBXO45, CCNF,
DCAF8L1, ZYG11B, ZSWIM5, KBTBD7, FBXO9, KLHDC3, DCAF8, SPSB2, KLHL2, CAND1, KLHL13, ANAPC1, FBXL14, KBTBD8, DCAF6, BTRC, CUL9, WDTC1, ANAPC4, UBE2S, TNFAIP1, DDB2, FBXL7, ELOC, GAN

Link: http://amigo.geneontology.org/amigo/term/GO:0031461
